Organism: Homo sapiens
Source: Enrichr library GWAS Catalog 2025
Set type: genes mapped to variants associated with a trait
Resource: https://www.ebi.ac.uk/gwas

Genes (84):
- ABCA1 (ATP binding cassette subfamily A member 1)
- ABCC8 (ATP binding cassette subfamily C member 8)
- ABCC9 (ATP binding cassette subfamily C member 9)
- ABCG1 (ATP binding cassette subfamily G member 1)
- ABCG2 (ATP binding cassette subfamily G member 2 (JR blood group))
- ACSM2B (acyl-CoA synthetase medium chain family member 2B)
- ADH1B (alcohol dehydrogenase 1B (class I), beta polypeptide)
- ALDH16A1 (aldehyde dehydrogenase 16 family member A1)
- ALDH2 (aldehyde dehydrogenase 2 family member)
- ALX4 (ALX homeobox 4)
- AP5B1 (adaptor related protein complex 5 subunit beta 1)
- ARID5B (AT-rich interaction domain 5B)
- ATP1A4 (ATPase Na+/K+ transporting subunit alpha 4)
- BCAS3 (BCAS3 microtubule associated cell migration factor)
- BDKRB2 (bradykinin receptor B2)
- BRSK2 (BR serine/threonine kinase 2)
- CACNA2D3 (calcium voltage-gated channel auxiliary subunit alpha2delta 3)
- CARMIL1 (capping protein regulator and myosin 1 linker 1)
- CFTR (CF transmembrane conductance regulator)
- CLNK (cytokine dependent hematopoietic cell linker)
- CNIH2 (cornichon family AMPA receptor auxiliary protein 2)
- CUX2 (cut like homeobox 2)
- CYP2C8 (cytochrome P450 family 2 subfamily C member 8)
- CYP2E1 (cytochrome P450 family 2 subfamily E member 1)
- EVA1A (eva-1 homolog A, regulator of programmed cell death)
- FOXA2 (forkhead box A2)
- FSTL4 (follistatin like 4)
- GALNTL5 (polypeptide N-acetylgalactosaminyltransferase like 5)
- GCKR (glucokinase regulator)
- H4C5 (H4 clustered histone 5)
- HGF (hepatocyte growth factor)
- IDH2 (isocitrate dehydrogenase (NADP(+)) 2)
- INHBC (inhibin subunit beta C)
- JAZF1 (JAZF zinc finger 1)
- KCNQ1 (potassium voltage-gated channel subfamily Q member 1)
- LHFPL3 (LHFPL tetraspan subfamily member 3)
- LIPC (lipase C, hepatic type)
- LRP2 (LDL receptor related protein 2)
- MAP3K11 (mitogen-activated protein kinase kinase kinase 11)
- MEPE (matrix extracellular phosphoglycoprotein)
- MLXIP (MLX interacting protein)
- MTX1 (metaxin 1)
- MUC1 (mucin 1, cell surface associated)
- MYL2 (myosin light chain 2)
- NAP1L5 (nucleosome assembly protein 1 like 5)
- NIPAL1 (NIPA like domain containing 1)
- NRXN2 (neurexin 2)
- PDE1C (phosphodiesterase 1C)
- PDZK1 (PDZ domain containing 1)
- PIBF1 (progesterone immunomodulatory binding factor 1)
- PKD2 (polycystin 2, transient receptor potential cation channel)
- PNPLA3 (patatin like domain 3, 1-acylglycerol-3-phosphate O-acyltransferase)
- PPARD (peroxisome proliferator activated receptor delta)
- PPARGC1A (PPARG coactivator 1 alpha)
- PRKAG2 (protein kinase AMP-activated non-catalytic subunit gamma 2)
- PRKCA (protein kinase C alpha)
- PRSS16 (serine protease 16)
- PTGDR (prostaglandin D2 receptor)
- PTPRD (protein tyrosine phosphatase receptor type D)
- RARB (retinoic acid receptor beta)
- RBFOX1 (RNA binding fox-1 homolog 1)
- RFX3 (regulatory factor X3)
- RREB1 (ras responsive element binding protein 1)
- SFMBT1 (Scm like with four mbt domains 1)
- SHLD2 (shieldin complex subunit 2)
- SLC13A3 (solute carrier family 13 member 3)
- SLC16A9 (solute carrier family 16 member 9)
- SLC17A1 (solute carrier family 17 member 1)
- SLC17A4 (solute carrier family 17 member 4)
- SLC22A1 (solute carrier family 22 member 1)
- SLC22A11 (solute carrier family 22 member 11)
- SLC22A12 (solute carrier family 22 member 12)
- SLC2A9 (solute carrier family 2 member 9)
- SLC38A1 (solute carrier family 38 member 1)
- SPP1 (secreted phosphoprotein 1)
- TACR1 (tachykinin receptor 1)
- TBL2 (transducin beta like 2)
- TOLLIP (toll interacting protein)
- TPST1 (tyrosylprotein sulfotransferase 1)
- TRPA1 (transient receptor potential cation channel subfamily A member 1)
- UBE2Q2 (ubiquitin conjugating enzyme E2 Q2)
- VDR (vitamin D receptor)
- WDR1 (WD repeat domain 1)
- WNT5B (Wnt family member 5B)

Set: GOUT
